Organism: Homo sapiens
Source: Harmonizome dataset TargetScan Predicted Nonconserved microRNA Targets
Set type: microRNA
Association: target gene-microRNA associations predicted using nonconserved miRNA seed sequences
Measurement: association by computational motif search

Genes (393):
TNR, NOTCH2NLA, PTHLH, C16orf89, TMTC2, CHCHD3, LYVE1, CLEC2B, DAPL1, SLC5A7, PBX2, PLCE1, ORMDL2, DDB2, ZHX1-C8orf76, PRF1, FAM163B, FRAT1, BSPRY, IL10RB, NELL1, PSTPIP2, TYR, PSMB9, EPB41L5,
USP8, MYOCD, CFH, CXCL8, CIBAR2, SYNPO2, RASL11B, SCN9A, TMEM132E-DT, MRPS26, TOR1AIP2, TOMM40L, SLC71A2, TTC38, LIN7A, DENR, FBLN1, ESYT1, GLYCTK, NDRG3, PLPPR2, IMPA2, P2RY8, TCHH, PNPLA2,
IL5, DIAPH2, CCDC3, PIN4, RASGRP1, TMEM105, SPCS2, SWAP70, TSPAN31, ADGRG6, TBC1D25, FLAD1, PRMT2, MTRF1, ARPC4, PLA2G4C, MTFR1, PLAT, GLRX, TCP10L, ALDOC, TMC8, EPHA10, LRRTM3, ORMDL1,
LRRK2, TLR2, GJB5, TRMT13, CARINH, PAF1, TRIM44, LOC100287036, SEPTIN3, ELF1, KY, AGPAT1, VPS41, DNMT3A, PLG, TRMT2A, UROC1, PADI1, RNF187, HHIPL1, KDM5A, BRPF1, ABCA12, TRIM65, MAPK14,
LENG9, TRIL, EPO, NAXD, LINC02898, OS9, PCSK5, FAM219B, FBXO10, ALPL, RUFY2, IL1RN, TYW2, ENHO, PLGLB1, PLGLB2, FARP1, ATP6V1B2, GOLGA1, CPNE9, CYB5R1, ABITRAM, SNX21, PTPN6, OGDHL,
MPP2, PCSK9, CCDC137, SYT1, TOR4A, BMP1, LRRC10B, ARHGEF15, LRP6, RIPOR3, CYP2A6, MAP6D1, NEUROD4, NOS1AP, ANKRD44, ZNF286B, HMGB3, KNDC1, NYAP1, POM121C, LRTOMT, IL1B, SIRT5, UBTD1, FAM89B,
ANKRD23, SBNO2, METTL21A, ATG4B, RALGDS, TIFA, RCVRN, SYPL2, EBF3, DAZL, DTD2, TAPBP, SLC35A2, POM121, MRPS35, SERPINB9, DTX1, ACAD10, MAPKAP1, NCAPH, BEND3, KRTAP10-5, ADGRD1, SCAI, SLC4A8,
FMO2, RAG2, KIF2A, ADPRHL1, DNAJA4, DENND11, DOK7, FAM228A, SCARA3, UCK2, PTPRJ, POLR2J3, CELF3, SLAMF8, PLCB1, ADCY1, PKP1, FRY, YOD1, TIAM2, DLX3, MYLK2, TENM4, KIAA1549, TBC1D10A,
TTLL10, ODF2L, DEPP1, ESYT3, ADGRF5, ADGRL2, ANXA11, PGAP2, FHIP2B, NUMBL, HDIP1, EPOR, TRIT1, ADAP2, DSC2, CTC1, PYGB, TMEM185B, CCNI2, NFYA, SH2D5, C1orf198, NCAM2, TRIM59, SNPH,
PLPPR5, NMNAT2, ANKH, OSMR, VMP1, ERLEC1, SFRP1, VPS16, SLC5A9, THOC2, PDE11A, RNF216, KCTD16, GTPBP10, PPARD, CCNL2, FDX1, ENTHD1, SLC17A5, SLC35D2, CACNA1I, MRPL10, TULP3, ARID4B, RAP1GAP2,
SPTA1, PGAP1, ANKS1B, GPM6A, FAM86B1, FGA, PMP2, FAM133B, CD1D, SLC36A2, JPH2, TXLNA, TAT, PHYHIP, PTCHD1, RAD51B, BBC3, LOC100129636, PEX5, GFOD1, B3GALT1, RHPN2, FAM86C1P, BMP8A, SLC4A9,
C17orf58, MPP7, IVD, FERMT2, SNHG28, MED1, TSEN15, IL20RB, SLC1A7, SH3GL1, HOGA1, TOM1L2, ANO5, TRIM32, LRRC32, IQCB1, SHARPIN, SARM1, NIPAL1, RC3H1, LGSN, IKZF1, CABLES1, COL4A2, RPS29,
SLC10A6, TBX1, LMO4, SYTL5, DNAJB1, CCDC32, PXYLP1, FOXA2, MEDAG, ZC3H7B, TIMM21, FGF9, GUCA2A, KRTAP4-12, MUC22, TRAPPC8, CITED1, L3MBTL1, CMTM4, CCDC85C, SLC66A3, TMEM121B, TBC1D23, DHX40, GPRIN2,
SRSF9, VNN2, CDCP1, CYB561D1, C5orf24, IL12B, ODC1, CD74, LCK, ARID1B, SPPL2B, PEG10, APOBEC3F, CABIN1, ASB4, TMEM260, CLDN12, FBXO38, CTXN2, CASP10, TIMM44, RECQL5, DGAT1, ARHGAP31, PGPEP1,
PAK2, SNAP23, VMA22, KCNH2, CHRAC1, TVP23B, DHX57, SLC25A11, SLC26A1, GMEB2, WRNIP1, ZNF23, SPRY3, FAM153A, CLIC5, CASC3, DHDDS, GZF1, ZNF517, CLEC18A, SKIDA1, CERS5, BTG3, NRXN1, LPO,
HS6ST3, GABPB2, FBXL22, PHETA2, TVP23C, RMDN1, PLOD2, NEUROD1, PEX12, CSMD2, TSPAN11, DEFB1, USP30, GATAD1, ZNF436, CAPSL, FSTL1, TNS4

Gene list: hsa-miR-328
microRNA 328. microRNAs (miRNAs) are short (20-24 nt) non-coding RNAs that are involved in post-transcriptional regulation of gene expression in multicellular organisms by affecting both the stability and translation of mRNAs. miRNAs are transcribed by RNA polymerase II as part of capped and polyadenylated primary transcripts (pri-miRNAs) that can be either protein-coding or non-coding. The primary transcript is cleaved by the Drosha ribonuclease III enzyme to produce an approximately 70-nt stem-loop precursor miRNA (pre-miRNA), which is further cleaved by the cytoplasmic Dicer ribonuclease to generate the mature miRNA and antisense miRNA star (miRNA*) products. The mature miRNA is incorporated into a RNA-induced silencing complex (RISC), which recognizes target mRNAs through imperfect base pairing with the miRNA and most commonly results in translational inhibition or destabilization of the target mRNA. The RefSeq represents the predicted microRNA stem-loop. [provided by RefSeq, Sep 2009] (NCBI Entrez Gene Database, 442901)
Link: http://www.targetscan.org/cgi-bin/targetscan/vert_70/targetscan.cgi?mirg=hsa-miR-328
